Organism: Homo sapiens
Source: Enrichr library Orphanet Augmented 2021
Set type: genes associated with a disease
Resource: http://www.orphadata.org/

Genes (103):
ACIN1 ADAR ARHGDIA ATP13A1 ATXN2L BAZ2A BRD2 CCAR2 CCDC97 CCNK CHERP CIZ1 CNOT3 CPSF1 CPSF7 CRTC2 CSK CSNK1D CTDNEP1 DCAF15 DCAF7 DDX39B DENND4B DIAPH1 DOT1L
FUS GGA3 GSK3A HCFC1 HNRNPD HNRNPL HNRNPM HNRNPUL1 ILF3 KHDRBS1 KHSRP KMT2B MBD6 MDC1 MEN1 MT-ATP6 NCOA5 NDOR1 NUP188 NUP62 PABPC1 PATL1 PCBP1 PCBP2 PCNX3
PLAGL2 POLR2A POM121 POM121C PPP6R1 PPRC1 PRCC PRKCSH PRPF8 PRR12 PRR14 PRRC2A PSME3 PTBP1 PTPN23 RANBP3 RAVER1 RCC2 RNF44 RNPS1 RPL28 SAP130 SEC16A SETD1A SETD1B
SF1 SF3A1 SF3A2 SF3B2 SF3B4 SMARCD1 SMG7 SMPD4 SNRNP200 SNRPA SP2 SRCAP SRRM2 SRRT SUPT5H SYMPK TAF15 TAF1C TAF6 U2AF2 UBA1 UBAP2L UBQLN4 ZC3H18 ZC3H3
ZMIZ2 ZNF384 ZNF865

Gene list: Familial infantile bilateral striatal necrosis ORPHA:225154
